Organism: Homo sapiens
Source: miEAA, GO Annotations indirect mature

microRNAs (201):
hsa-miR-1260b hsa-miR-4714-3p hsa-miR-4723-5p hsa-miR-191-5p hsa-miR-26a-5p hsa-miR-654-5p hsa-miR-4477b hsa-miR-325 hsa-miR-562 hsa-miR-887-5p hsa-miR-219b-5p hsa-miR-372-5p hsa-miR-92b-3p hsa-miR-138-2-3p hsa-miR-615-3p hsa-miR-1249-5p hsa-miR-6727-3p hsa-miR-764 hsa-miR-3173-3p hsa-miR-378a-5p hsa-miR-24-3p hsa-miR-3117-5p hsa-let-7c-5p hsa-miR-320b hsa-miR-6839-5p
hsa-miR-6862-3p hsa-miR-498-5p hsa-miR-6127 hsa-miR-5698 hsa-miR-301b-3p hsa-miR-1322 hsa-miR-3175 hsa-miR-1976 hsa-miR-2117 hsa-miR-30b-3p hsa-miR-515-5p hsa-miR-340-5p hsa-miR-6734-5p hsa-miR-139-5p hsa-miR-155-5p hsa-miR-320a-3p hsa-miR-4306 hsa-miR-8085 hsa-miR-26b-5p hsa-miR-6780a-5p hsa-miR-3618 hsa-miR-6836-3p hsa-miR-1180-5p hsa-miR-218-5p hsa-miR-3167
hsa-miR-190a-3p hsa-miR-16-5p hsa-let-7b-5p hsa-miR-7114-3p hsa-miR-338-5p hsa-miR-6885-3p hsa-miR-100-5p hsa-miR-4428 hsa-miR-3074-3p hsa-miR-92a-3p hsa-miR-6133 hsa-miR-425-3p hsa-miR-6856-5p hsa-miR-5588-3p hsa-miR-7-5p hsa-miR-1178-3p hsa-miR-7156-5p hsa-miR-21-5p hsa-miR-6750-3p hsa-miR-8066 hsa-miR-371a-5p hsa-miR-6821-3p hsa-miR-539-5p hsa-miR-4292 hsa-miR-320c
hsa-miR-205-5p hsa-miR-124-3p hsa-miR-4779 hsa-miR-6819-3p hsa-miR-6129 hsa-miR-492 hsa-miR-331-3p hsa-miR-541-3p hsa-miR-6791-5p hsa-miR-6794-5p hsa-miR-876-5p hsa-miR-486-3p hsa-miR-548c-3p hsa-miR-193a-5p hsa-miR-6797-5p hsa-miR-185-5p hsa-miR-4429 hsa-miR-1229-3p hsa-miR-7159-5p hsa-miR-3689c hsa-miR-371b-5p hsa-miR-6769b-5p hsa-miR-4482-3p hsa-miR-4510 hsa-miR-7159-3p
hsa-miR-1297 hsa-miR-1277-5p hsa-miR-411-5p hsa-miR-484 hsa-miR-3713 hsa-miR-6870-5p hsa-miR-4465 hsa-miR-17-5p hsa-miR-3065-5p hsa-miR-10b-3p hsa-miR-4722-3p hsa-miR-324-5p hsa-miR-514b-5p hsa-miR-3613-3p hsa-miR-3689a-3p hsa-miR-3689b-3p hsa-miR-215-5p hsa-miR-3662 hsa-miR-6747-3p hsa-miR-5692a hsa-miR-6878-5p hsa-miR-1206 hsa-miR-3116 hsa-miR-92a-2-5p hsa-miR-548au-3p
hsa-miR-5011-5p hsa-miR-4474-5p hsa-miR-32-5p hsa-miR-6784-3p hsa-miR-188-3p hsa-miR-4279 hsa-miR-1273h-5p hsa-miR-186-3p hsa-miR-616-5p hsa-miR-34c-3p hsa-miR-373-5p hsa-miR-3151-5p hsa-miR-6791-3p hsa-miR-1290 hsa-miR-5697 hsa-miR-548at-5p hsa-miR-125a-3p hsa-miR-6877-3p hsa-miR-4504 hsa-miR-4317 hsa-miR-192-5p hsa-miR-203a-3p hsa-miR-1908-3p hsa-miR-6861-5p hsa-miR-4716-3p
hsa-miR-3934-5p hsa-miR-6788-5p hsa-miR-503-3p hsa-miR-6779-5p hsa-miR-6768-5p hsa-miR-378j hsa-miR-1283 hsa-miR-1276 hsa-miR-504-5p hsa-miR-30c-1-3p hsa-miR-2114-5p hsa-miR-3620-3p hsa-miR-4433a-5p hsa-miR-6760-5p hsa-miR-6891-5p hsa-miR-6778-3p hsa-miR-6829-3p hsa-miR-30c-2-3p hsa-miR-6865-3p hsa-miR-99a-5p hsa-miR-4273 hsa-miR-18a-3p hsa-miR-6742-3p hsa-miR-6758-5p hsa-miR-6790-3p
hsa-miR-26b-3p hsa-miR-4644 hsa-miR-6769a-5p hsa-miR-339-5p hsa-miR-744-5p hsa-miR-129-5p hsa-miR-877-3p hsa-miR-4311 hsa-miR-7111-5p hsa-miR-6881-3p hsa-miR-4684-5p hsa-miR-4272 hsa-miR-6130 hsa-miR-5571-5p hsa-miR-125b-5p hsa-miR-513c-5p hsa-miR-6731-5p hsa-miR-4750-3p hsa-miR-583 hsa-miR-320d hsa-miR-519e-5p hsa-miR-5583-3p hsa-miR-570-3p hsa-miR-34a-5p hsa-miR-4668-5p
hsa-miR-505-3p

microRNA set: MDM2/MDM4 family protein binding (GO:0097371)
